# oxysterol binding

Organism: Macaca mulatta
Source: Gene Ontology annotations
Aspect: molecular function
Evidence codes: IBA biological aspect of ancestor; IEA electronic annotation

Binding to oxysterol, an oxidized form of cholesterol.

Genes annotated directly (3):
- RORC (RAR related orphan receptor C): enables, IBA; IEA
- GPR183 (G protein-coupled receptor 183): enables, IBA; IEA
- RORA (RAR related orphan receptor A): enables, IBA; IEA

Genes annotated directly: enables, IEA (7):
TMEM97, SMO, INSIG1, VDAC1, GPR141, VMA12, INSIG2

Identifier: GO:0008142
Parent terms: is a sterol binding
